sperm capacitation
Homo sapiens, Gene Ontology annotations

A process required for sperm to reach fertilization competence. Sperm undergo an incompletely understood series of morphological and molecular maturational processes, termed capacitation, involving, among other processes, protein tyrosine phosphorylation and increased intracellular calcium.

Identifier: GO:0048240
Parent terms: is a developmental process involved in reproduction; is a cellular process involved in reproduction in multicellular organism; is a cell maturation; part of spermatid development
Child terms with annotated genes: positive regulation of flagellated sperm motility involved in capacitation (3)
Aspect: biological process
Evidence codes: IBA biological aspect of ancestor; IDA direct assay; IEA electronic annotation; ISS sequence or structural similarity; NAS non-traceable author statement

Genes annotated directly (19):
- ABHD2 (abhydrolase domain containing 2, acylglycerol lipase): involved in, IDA PMID:26989199; IBA
- CABYR (calcium binding tyrosine phosphorylation regulated): involved in, NAS PMID:11820818; IEA
- CATSPER1 (cation channel sperm associated 1): involved in, NAS PMID:30239785
- CATSPER2 (cation channel sperm associated 2): involved in, NAS PMID:30239785; IBA
- CATSPER3 (cation channel sperm associated 3): involved in, NAS PMID:30239785; IBA
- CATSPER4 (cation channel sperm associated 4): involved in, NAS PMID:30239785; IBA
- CATSPERB (catsper channel auxiliary subunit beta): involved in, NAS PMID:30239785; IBA
- CATSPERD (catsper channel auxiliary subunit delta): involved in, NAS PMID:30239785; ISS; IBA
- CATSPERE (catsper channel auxiliary subunit epsilon): involved in, NAS PMID:30239785; IBA
- CATSPERG (catsper channel auxiliary subunit gamma): involved in, NAS PMID:30239785
- CATSPERH (catsper channel auxiliary subunit eta): involved in, NAS PMID:30239785
- CATSPERQ (catsper channel auxiliary subunit theta): involved in, NAS PMID:30239785
- CATSPERT (catsper channel auxiliary subunit tau): involved in, ISS
- CATSPERZ (catsper channel auxiliary subunit zeta): involved in, NAS PMID:30239785; IEA; ISS; IBA
- EFCAB9 (EF-hand calcium binding domain 9): involved in, NAS PMID:30239785; ISS; IBA; IEA
- ROPN1 (rhophilin associated tail protein 1): involved in, ISS; IBA
- ROPN1B (rhophilin associated tail protein 1B): involved in, ISS; IBA
- ROPN1L (rhophilin associated tail protein 1 like): involved in, ISS; IBA
- SLC26A6 (solute carrier family 26 member 6): involved in, ISS

Genes annotated directly: involved in, IBA (4):
BSPH1, ELSPBP1, SEMG1, SEMG2

Genes annotated directly: involved in, ISS; IEA (5):
- CFTR (CF transmembrane conductance regulator)
- PCSK4 (proprotein convertase subtilisin/kexin type 4)
- PRKACA (protein kinase cAMP-activated catalytic subunit alpha)
- SLC26A3 (solute carrier family 26 member 3)
- ZMYND12 (zinc finger MYND-type containing 12)

Complexes and other annotated entities (1):
- CatSpermasome complex: involved in, NAS PMID:30239785

Further genes annotated to more specific terms (3):
- CCR6 (C-C motif chemokine receptor 6)
- DEFB1 (defensin beta 1)
- IQCF1 (IQ motif containing F1)
